PMC6996670-6370386.f1.xlsx-Supplemental Table 2-AA Change TEAD1
Homo sapiens, Enrichr library Rummagene transcription factors

Study: PMC6996670
Set type: gene sets mined from supplementary tables of open-access papers
Resource: https://rummagene.com/

Genes (99):
- NDRG1 (N-myc downstream regulated 1)
- DSPP (dentin sialophosphoprotein)
- COL9A2 (collagen type IX alpha 2 chain)
- LAMA3 (laminin subunit alpha 3)
- TMIE (transmembrane inner ear)
- P2RX2 (purinergic receptor P2X 2)
- MPZ (myelin protein zero)
- ATP6V0B (ATPase H+ transporting V0 subunit b)
- DIAPH3 (diaphanous related formin 3)
- OTOF (otoferlin)
- ATP6V1C2 (ATPase H+ transporting V1 subunit C2)
- USH2A (usherin)
- COL1A2 (collagen type I alpha 2 chain)
- PROKR2 (prokineticin receptor 2)
- SOX10 (SRY-box transcription factor 10)
- GJB2 (gap junction protein beta 2)
- ATP6V0E2 (ATPase H+ transporting V0 subunit e2)
- KARS1 (lysyl-tRNA synthetase 1)
- ATP6V0A2 (ATPase H+ transporting V0 subunit a2)
- TJP2 (tight junction protein 2)
- WHRN (whirlin)
- OTOGL (otogelin like)
- SALL4 (spalt like transcription factor 4)
- TMPRSS3 (transmembrane serine protease 3)
- GSDME (gasdermin E)
- LOXHD1 (lipoxygenase homology PLAT domains 1)
- SEMA3E (semaphorin 3E)
- BSND (barttin CLCNK type accessory subunit beta)
- ACTG1 (actin gamma 1)
- EYA1 (EYA transcriptional coactivator and phosphatase 1)
- CLRN1 (clarin 1)
- ELMOD3 (ELMO domain containing 3)
- USH1C (USH1 protein network component harmonin)
- ESRRB (estrogen related receptor beta)
- COL11A2 (collagen type XI alpha 2 chain)
- OTOG (otogelin)
- HSD17B4 (hydroxysteroid 17-beta dehydrogenase 4)
- PTPRQ (protein tyrosine phosphatase receptor type Q)
- COL4A3 (collagen type IV alpha 3 chain)
- SIX5 (SIX homeobox 5)
- CAT (catalase)
- MYO7A (myosin VIIA)
- SERPINB6 (serpin family B member 6)
- ATP6V0A4 (ATPase H+ transporting V0 subunit a4)
- COL9A1 (collagen type IX alpha 1 chain)
- TPRN (taperin)
- COL4A4 (collagen type IV alpha 4 chain)
- OTOA (otoancorin)
- HMX1 (H6 family homeobox 1)
- PAX3 (paired box 3)
- TMC1 (transmembrane channel like 1)
- LARS2 (leucyl-tRNA synthetase 2, mitochondrial)
- COL2A1 (collagen type II alpha 1 chain)
- CDH23 (cadherin related 23)
- KCNQ4 (potassium voltage-gated channel subfamily Q member 4)
- HSPA1A (heat shock protein family A (Hsp70) member 1A)
- COL1A1 (collagen type I alpha 1 chain)
- GRIA3 (glutamate ionotropic receptor AMPA type subunit 3)
- COL11A1 (collagen type XI alpha 1 chain)
- MYO1C (myosin IC)
- TRIOBP (TRIO and F-actin binding protein)
- HSPA1B (heat shock protein family A (Hsp70) member 1B)
- TCIRG1 (T cell immune regulator 1, ATPase H+ transporting V0 subunit a3)
- HGF (hepatocyte growth factor)
- MYO15A (myosin XVA)
- STRC (stereocilin)
- OPA1 (OPA1 mitochondrial dynamin like GTPase)
- RPGR (retinitis pigmentosa GTPase regulator)
- TECTA (tectorin alpha)
- FGFR3 (fibroblast growth factor receptor 3)
- ECM1 (extracellular matrix protein 1)
- SALL1 (spalt like transcription factor 1)
- PCDH15 (protocadherin related 15)
- FXN (frataxin)
- MYO3A (myosin IIIA)
- ILDR1 (immunoglobulin like domain containing receptor 1)
- STRCP1 (stereocilin pseudogene 1)
- CCDC50 (coiled-coil domain containing 50)
- FOXI1 (forkhead box I1)
- PDZD7 (PDZ domain containing 7)
- CABP2 (calcium binding protein 2)
- POU3F4 (POU class 3 homeobox 4)
- TNC (tenascin C)
- MYH14 (myosin heavy chain 14)
- KCNE1 (potassium voltage-gated channel subfamily E regulatory subunit 1)
- CEACAM16 (CEA cell adhesion molecule 16, tectorial membrane component)
- WFS1 (wolframin ER transmembrane glycoprotein)
- KRT9 (keratin 9)
- MYH9 (myosin heavy chain 9)
- COL4A6 (collagen type IV alpha 6 chain)
- FREM1 (FRAS1 related extracellular matrix 1)
- NEFL (neurofilament light chain)
- PCDH9 (protocadherin 9)
- COCH (cochlin)
- EDNRB (endothelin receptor type B)
- ADGRV1 (adhesion G protein-coupled receptor V1)
- HSPA1L (heat shock protein family A (Hsp70) member 1 like)
- GRHL2 (grainyhead like transcription factor 2)
- TCOF1 (treacle ribosome biogenesis factor 1)
